Transcription factor: DBP (D-box binding PAR bZIP transcription factor)
Species: Homo sapiens
Database: ChEA3 tissue library, muscle
Content: genes co-expressed with the factor in samples of this tissue

Co-expressed genes (300):
ABCB5, HPGDS, SCUBE2, ZNF628, AHSP, NPM1P14, PMS2P7, UBAP2, AC104389.1, SFTPA1, AC003002.4, C19orf44, CTD-2554C21.1, RFESD, CTD-3105H18.16, ZIC4, LNP1, TUBA5P, SNHG33, GYPB, H2BC6, AD000671.6, CYB5D2, HES7, HOXA10-HOXA9,
SETP5, PMS2P2, CCDC134, VSIG8, RP1-169K13.3, AC003002.6, NEK8, WRAP53, MRPL55, RBM14-RBM4, SEPTIN7P9, KLHL35, RP11-701H24.9, RP11-54D18.2, CPA5, P2RY12, AL358852.1, BOLA1, CLDND2, LRRC37A9P, ZBED8, RTL1, CEP83, H2BC7, ARHGAP11B,
H2BC15, AC008686.1, RPS2P45, DNAJC17, CTC1, C19orf81, WBP1, C2CD4B, HEMGN, H3C6, TRO, CCAR1, TMEM107, NCF1B, SLU7, TTC33, SUGP1, U91328.2, SYCP3, RP5-874C20.8, RBMX, DLX6, BLTP3A, H4C9, H4C16,
HES1, SPAG6, C12orf57, MFSD8, AC004980.7, H1-12P, CATIP, CYP2D7, ATRIP, CDPF1, NOP58, NDUFS7, DKC1, FCGR2A, UST, TMC5, CCDC28A-AS1, RPL21, CDC5L, H2BC18, CSKMT, RANBP1, CFAP210, H2BP2, EMX2,
ZNF566, MAGIX, DNAI7, TRGV10, AC083899.1, TMCC1P1, PCMTD1P7, LONRF2P2, RP11-589N15.1, AC006427.2, RP5-1132H15.3, RETN, RP11-347H15.2, RP1-261G23.4, F9, RP11-511I11.1, MARK3P3, EXOC5P1, OR7E148P, SDR16C5, GSTA9P, RP11-342F17.2, DNAJB5P1, PRSS57, ZSCAN23,
RP11-567M21.3, AP4S1, MSGN1, VN2R19P, H2AC12, RP11-259P6.3, RP11-1K3.1, CR1L, CTD-2213F21.1, HBZ, FRMPD2B, QRICH1, RP11-318A15.7, AC010522.1, CCNB3, GNL3, MAGED4, METTL14, GBP1P1, POU2F3, MTERF2, IP6K2, XXBAC-BPG248L24.12, EIF4A2, P2RY13,
LRRC37A3, PHOSPHO1, IWS1, TRIM45, RP5-875O13.7, CAPSL, GCM1, SMIM21, NOP56, AC004386.4, PPP1R16B, PROCA1, ADGRE3, RPS3P7, GFRAL, FASTKD4, SCAND3, CCDC142, CTD-2349B8.1, MAB21L1, SEPTIN7P3, H2BC8, LRP2BP, CD80, FDXACB1,
LRRC36, RP11-490K7.4, RPL37AP1, H2BC21, TRMT10A, FRMD7, METTL15, HPCA, SCGN, SLC16A14, GYPA, RP11-475E11.9, AC007906.1, NUDT4B, NUDT4P2, AC018755.18, CHST8, COX7C, CCNL1, MRPS28, UBTFL11, AGTR2, C9, TRIM13, FAM110B,
KCNJ1, CYP2C8, POP4, C8orf44-SGK3, VRK3, ZNF324B, ING1, ANKRD34A, YY1AP1, SOWAHA, KLLN, GFAP, POU3F1, SEMA4A, CTD-2245F17.3, TEFM, RP11-834C11.7, ZNF586, TMUB2, CEP170P1, PRPF3, TRAF6, SLC9B1, ZNRD2, TSGA13,
RYKP1, PLA2G4E, ARHGEF33, SDR42E2, RP11-744K17.8, CHCHD3P3, DSCAML1, KRT28, EPHX3, YPEL5P3, GSTA7P, ABHD17AP4, RP11-638L3.4, RP11-339F13.2, SLC2A7, SETP7, PDSS2, HBZP1, NOTCH4, H3C10, AC015922.5, CH17-39B16.2, UGT1A9, SMIM11B, RNF126P1,
HMGB3P2, RP11-613M5.1, THAP12P7, RP11-435I10.5, FOXD4L1, RP11-644F5.15, PCDHB4, NUDT12, XXBAC-B33L19.15, ALDOB, CGA, RBM43P1, TRBV30, HNRNPCL4, DDX39B, DDX11L16, RDH5, PAQR5, BPIFB1, C16orf54, ZC3H11B, RP11-795H16.2, SUMO1P4, CCR10, RPS3AP33,
RP11-400G3.5, PSG11, RP11-578F21.2, RP11-167N4.4, AC092066.6, PHB2, RP11-729L2.2, MIA-RAB4B, MTCO1P11, MEP1B, H4C5, FUT2BP, C7orf33, RP11-382N13.3, TEX56P, C20orf202, PKD2L1, ZSCAN5A, CXCL17, ABCF3, CALR3, TM4SF4, KCNMB2, SOX1, TAGAP
